Organism: Danio rerio
Source: Gene Ontology annotations
Aspect: molecular function
Evidence codes: IBA biological aspect of ancestor; IEA electronic annotation; ISS sequence or structural similarity

Genes annotated directly (5):
- cdk11b (cyclin dependent kinase 11B): enables, IEA
- cdk12 (cyclin dependent kinase 12): enables, IEA; IBA
- cdk13 (cyclin dependent kinase 13): enables, IEA; IBA
- cdk8 (cyclin dependent kinase 8): enables, IEA
- cdk9 (cyclin dependent kinase 9): enables, IEA; ISS; IBA

GO term: RNA polymerase II CTD heptapeptide repeat kinase activity
Catalysis of the reaction: ATP + RNA polymerase II large subunit CTD heptapeptide repeat (consensus YSPTSPS) = ADP + H+ + phosphorylated RNA polymerase II.
Identifier: GO:0008353
Synonyms: RNA polymerase II carboxy-terminal domain kinase activity
Parent terms: is a protein serine/threonine kinase activity; is a RNA polymerase II CTD heptapeptide repeat modifying activity
